Organism: Homo sapiens
Source: Alliance of Genome Resources disease annotations
Evidence codes: IAGP association of genotype and phenotype

Associated genes (1):
- SP6 (Sp6 transcription factor): implicated, IAGP

Disease: amelogenesis imperfecta type 1K
An amelogenesis imperfecta characterized by hypoplastic enamel of all teeth that has material basis in heterozygous mutation in the SP6 gene on chromosome 17q21.
Identifier: DOID:0060945
Synonyms: AI1K; amelogenesis imperfecta, hypoplastic type IK; amelogenesis imperfecta, type IK
Parent terms: is a autosomal dominant disease; is a amelogenesis imperfecta
